Organism: Homo sapiens
Source: Gene Ontology annotations
Aspect: cellular component
Evidence codes: IBA biological aspect of ancestor; IDA direct assay; IEA electronic annotation; IPI physical interaction

Genes annotated directly (4):
- POLD3: part of, IDA PMID:11595739; IPI PMID:12403614; IDA PMID:22465957; IEA; 1 more
- POLD2: part of, IDA PMID:11595739; IPI PMID:12403614; IDA PMID:22465957; IBA; 1 more
- POLD1: part of, IDA PMID:11595739; IPI PMID:12403614; IDA PMID:22465957; IBA; 1 more
- POLD4: part of, IPI PMID:12403614; IBA

GO term: delta DNA polymerase complex
A multimeric DNA polymerase enzyme complex which differs in composition amongst species; in humans it is a heterotetramer of four subunits of approximately 125, 50, 68 and 12kDa, while in S. cerevisiae, it has three different subunits which form a heterotrimer, and the active enzyme is a dimer of this heterotrimer. Functions in DNA replication, mismatch repair and excision repair.
Identifier: GO:0043625
Synonyms: delta-DNA polymerase complex
Parent terms: is a DNA polymerase complex; is a nuclear protein-containing complex; part of nuclear replisome
